Disease: MYOCLONIC-ATONIC EPILEPSY
Species: Homo sapiens
Database: DisGeNET, all sources
UMLS: C4085238
Class: Disease or Syndrome

Score 0.3 or more (1):
SLC6A1

Score below 0.1, mostly text-mined (5):
SCN1A SLC2A1 CHD2 GABRG2 STX1B
